# BLOOD MODULE 3 2 INFLAMMATION 1

Organism: Homo sapiens
Source: SignatureDB (Staudt laboratory)

Genes (244):
ABCA1, ANKHD1, AP1G1, ARID5A, ARIH1, ARL4A, ARPP19, ATF3, ATG2A, ATP6V0C, ATXN1, ATXN1L, AVPI1, B3GNT5, BCL2A1, BCL3, BCL6, BHLHE40, BTG2, PRMT2IP, MIR22HG, C5AR1, PRXL2C, CAMKK1, CBX6, CCDC93, CCL3, CCNG2, CCNH, CD44, CD63, CDADC1, CDC42, CDC42EP4, CDKN1A, CHD1, CHMP4B, RHOV, CLCF1, CLN8, CLP1, COPS2, COQ10B, CPD, CPEB2, CPEB4, CRLS1, CSRNP1, CWC25, CXCL16, DCTN4, DICER1, DNAJB5, DUSP10, EAF1, EGR3, EHD4, ELF4, ELL, EMP1, EREG, ETF1, ETS2, EXOSC4, CYRIA, FAM53C, RIPOR1, FBXL12, FCAR, FOSL2, FOXO3, FTH1, FZR1, G0S2, GABARAPL1, GABARAPL3, GADD45B, GLUL, GNA15, GPCPD1, HCAR3, GPR35, GRPEL1, GZF1, HBEGF, HIF1A, HNRNPA0, ICAM1, ID1, IER3, IER5, IFRD1, IL1B, CXCL8, ING1, INSIG1, IRF2BP2, IRGQ, ITPRIP, JAG1, JARID2, KDM7A, JMJD1C, JMJD6, KDM5B, KDM6B, KLF3, KLF7, LIMK2, LMNA, LOC338758, LPCAT2, MAD2L1BP, MAFB, MAP1LC3B, MAPK6, MAPK7, MAPKAPK2, MARCKS, MAX, MCL1, MEF2A, MEF2D, METRNL, MIDN, MNT, MXD1, MYADM, NAB1, NAMPT, NDEL1, NDRG1, NFIL3, NFKBID, NFKBIE, NINJ1, NKX3-1, NLRP3, NR1H2, NRIP3, NXF1, OPA1, OSM, PCGF3, PDLIM7, PFKFB3, PHC2, PHLDA1, PHLDA2, PI4K2A, PLAGL2, PLAUR, PLEK, PLEKHB2, PLEKHM2, PNPLA8, PPIF, PPP1R15A, PPP1R15B, PTP4A1, RAB11FIP1, RAB20, RAB21, RARA, RBM7, REL, RELT, RIOK3, RIPK2, RIT1, RLF, RLIM, RNF114, RNF19B, RPRD1B, RUNX1, SAR1A, SAT1, SDC4, SEC14L1, SERPINB2, SERTAD1, SERTAD2, SERTAD3, SESN2, SGK1, SH3BP2, SKIL, SKP1, SLC12A6, SLC16A6, SLC25A28, SLC2A14, SLC2A3, SLC9A8, SLCO3A1, SMURF1, SNIP1, SNN, SPAG9, SPHK1, SPOPL, SPRED2, SRGN, STX11, SYAP1, TBC1D12, TFG, TGIF1, THBD, THBS1, TICAM1, TLE3, TMCC3, PEDS1, TOM1, TP53BP2, TP53INP2, TPM3, TREM1, TRIB1, TRIB3, TUBB6, TUFT1, UBAP1, UBE2B, UPP1, USP15, USP3, USP30, VEGFA, WDR45B, YPEL5, YTHDC1, ZBTB43, ZCCHC2, ZDHHC3, ZFAND5, ZFP36, ZFP36L1, ZNF326, ZNF503, ZNF697, ZP4
